microRNA set: GO0007520 myoblast fusion
Species: Mus musculus
Database: miEAA, miRWalk GO mature

microRNAs (8):
mmu-miR-136-5p, mmu-miR-297a-5p, mmu-miR-17-5p, mmu-miR-30e-5p, mmu-miR-15a-5p, mmu-miR-425-5p, mmu-miR-19b-3p, mmu-miR-124-3p
